TENT2 (Homo sapiens): relations recorded in MSigDB transcription factor motif sets

TENT2 has its expression controlled by ELK1; FOXO4; NRF1; PITX2.